Relations of Homo sapiens PHF14 in curated interaction databases, through Pathway Commons

PHF14 interacts with ADARB1 (BioGRID) [PMID 32433965]; AIM2 (IntAct/BioGRID) [PMID 25665578]; ANAPC1 (BioGRID) [PMID 35831314]; APLP2 (BioGRID) [PMID 35831314]; ASF1A (BioGRID) [PMID 34079125]; ASXL2 (BioGRID) [PMID 26496610]; BRD4 (BioGRID) [PMID 32416067]; CBX1 (BioGRID/HPRD) [PMID 17158748, 35271311]; CBX5 (HPRD) [PMID 17158748]; CCND1 (IntAct) [PMID 28160558]; CDK2AP1 (IntAct/BioGRID) [PMID 26496610]; CENPA (BioGRID) [PMID 34079125]; CENPE (IntAct) [PMID 28160558]; CEP170P1 (IntAct/BioGRID) [PMID 26496610]; CFDP1 (BioGRID) [PMID 35831314]; CHD3 (BioGRID) [PMID 28977666]; CHD4 (BioGRID) [PMID 28977666, 32744500]; CSNK2A2 (BioGRID) [PMID 35831314]; CT45A5 (BioGRID) [PMID 33961781]; DAXX (IntAct/BioGRID) [PMID 26496610]; DCAF15 (BioGRID) [PMID 31452512]; DDX21 (HPRD) [PMID 17158748]; DEK (HPRD) [PMID 17158748]; DRG1 (BioGRID) [PMID 35271311]; EEF1G (BioGRID) [PMID 35831314].
PHF14 interacts with EIF3A (BioGRID) [PMID 35831314]; EIF3B (BioGRID) [PMID 35831314]; ESR1 (IntAct/BioGRID) [PMID 31527615]; ESR2 (BioGRID) [PMID 29509190]; ETS1 (IntAct) [PMID 20195357]; EZH2 (BioGRID) [PMID 27634302]; FHIP1B (IntAct) [PMID 34882091]; GON4L (BioGRID) [PMID 24981860]; H1-1 (HPRD) [PMID 17158748]; H1-2 (HPRD) [PMID 17158748]; H2AC11 (BioGRID) [PMID 33961781]; H2AC13 (BioGRID) [PMID 33961781]; H2AC15 (BioGRID) [PMID 33961781]; H2AC16 (BioGRID) [PMID 33961781]; H2AC17 (BioGRID) [PMID 33961781]; H2AC18 (BioGRID) [PMID 33961781]; H2AC19 (BioGRID) [PMID 33961781]; H2AC4 (BioGRID) [PMID 27248496, 33961781]; H2AC8 (BioGRID) [PMID 27248496, 33961781]; H2AX (IntAct/BioGRID/HPRD) [PMID 17158748, 24981860, 28242625, 28514442, 33961781]; H2AZ1 (BioGRID) [PMID 33961781, 35271311]; H2BC1 (IntAct/BioGRID) [PMID 26186194, 28514442, 33961781]; H2BC10 (BioGRID/HPRD) [PMID 17158748, 33961781, 34079125]; H2BC21 (BioGRID) [PMID 35271311]; H2BC3 (BioGRID) [PMID 27248496].
PHF14 interacts with H2BC4 (BioGRID/HPRD) [PMID 17158748, 33961781, 34079125]; H2BC6 (BioGRID/HPRD) [PMID 17158748, 33961781, 34079125]; H2BC7 (BioGRID/HPRD) [PMID 17158748, 33961781, 34079125]; H2BC8 (BioGRID/HPRD) [PMID 17158748, 33961781, 34079125]; H3-3A (BioGRID/HPRD) [PMID 17158748, 36089195]; H3-3B (BioGRID/HPRD) [PMID 17158748, 36089195]; H3C1 (BioGRID) [PMID 36089195]; H3C10 (BioGRID) [PMID 36089195]; H3C11 (BioGRID) [PMID 36089195]; H3C12 (BioGRID) [PMID 36089195]; H3C2 (BioGRID) [PMID 36089195]; H3C3 (BioGRID) [PMID 36089195]; H3C4 (BioGRID) [PMID 36089195]; H3C6 (BioGRID) [PMID 36089195]; H3C7 (BioGRID) [PMID 36089195]; H3C8 (BioGRID) [PMID 36089195]; H4C1 (BioGRID) [PMID 27248496, 30804502]; H4C11 (BioGRID) [PMID 27248496, 30804502]; H4C12 (BioGRID) [PMID 27248496, 30804502]; H4C13 (BioGRID) [PMID 27248496, 30804502]; H4C14 (BioGRID) [PMID 27248496, 30804502]; H4C15 (BioGRID) [PMID 27248496, 30804502]; H4C16 (BioGRID) [PMID 27248496, 30804502]; H4C2 (BioGRID) [PMID 27248496, 30804502]; H4C3 (BioGRID) [PMID 27248496, 30804502].
PHF14 interacts with H4C4 (BioGRID) [PMID 27248496, 30804502]; H4C5 (BioGRID) [PMID 27248496, 30804502]; H4C6 (BioGRID) [PMID 27248496, 30804502]; H4C8 (BioGRID) [PMID 27248496, 30804502]; H4C9 (BioGRID) [PMID 27248496, 30804502]; HDAC1 (IntAct/BioGRID/HPRD) [PMID 17158748, 26496610, 35271311]; HDAC2 (BioGRID) [PMID 35271311]; HMG20A (IntAct/BioGRID) [PMID 24981860, 26496610, 28514442, 33961781]; HMGA1 (BioGRID) [PMID 35271311]; HMGN5 (BioGRID) [PMID 35271311]; HNRNPH1 (BioGRID) [PMID 35271311]; HNRNPL (BioGRID) [PMID 28611215]; HNRNPU (IntAct/BioGRID) [PMID 26496610]; HSPA6 (HPRD) [PMID 17158748]; IFI16 (BioGRID) [PMID 25693804]; INSIG1 (BioGRID) [PMID 32322062]; INSIG2 (BioGRID) [PMID 32322062]; KAT6A (IntAct/BioGRID) [PMID 26496610]; KIF4A (IntAct) [PMID 28160558]; LILRA3 (HPRD) [PMID 17158748]; MACROH2A1 (BioGRID/HPRD) [PMID 17158748, 28242625]; MAPK1 (BioGRID) [PMID 35271311]; MIER1 (BioGRID) [PMID 24981860]; MIF (BioGRID) [PMID 35271311]; MOV10 (BioGRID) [PMID 22658674].
PHF14 interacts with MRPL39 (BioGRID) [PMID 24981860]; MYC (BioGRID) [PMID 36424410]; NAP1L4 (BioGRID) [PMID 24981860]; NLRP3 (IntAct/BioGRID) [PMID 26496610]; NUCKS1 (BioGRID) [PMID 35271311]; NUMA1 (BioGRID) [PMID 35271311]; PARP1 (BioGRID/HPRD) [PMID 17158748, 35271311]; PCBD2 (IntAct/BioGRID) [PMID 20211142]; POLR1G (BioGRID) [PMID 34079125]; PPM1G (BioGRID) [PMID 24981860]; PRC1 (BioGRID) [PMID 31586073]; PRMT5 (HPRD) [PMID 17158748]; PYHIN1 (IntAct/BioGRID) [PMID 25665578]; RAN (HPRD) [PMID 17158748]; RANBP9 (BioGRID) [PMID 35833506]; RBBP4 (BioGRID) [PMID 35271311]; RBM3 (BioGRID) [PMID 35271311]; RCC1 (HPRD) [PMID 17158748]; RNF123 (BioGRID) [PMID 29676528]; RNPS1 (BioGRID) [PMID 24981860]; SSRP1 (BioGRID) [PMID 35271311]; SUPT16H (BioGRID) [PMID 24981860]; SUZ12 (BioGRID) [PMID 27634302]; TCF20 (IntAct/BioGRID) [PMID 26496610]; TM9SF4 (IntAct/BioGRID) [PMID 26496610].
PHF14 interacts with TNIP2 (BioGRID) [PMID 27609421]; TOP1 (BioGRID/HPRD) [PMID 17158748, 35271311]; USP14 (BioGRID) [PMID 30425250]; VIRMA (BioGRID) [PMID 29507755]; WDR77 (HPRD) [PMID 17158748]; WRAP73 (IntAct) [PMID 26545777]; XRCC5 (HPRD) [PMID 17158748]; XRCC6 (HPRD) [PMID 17158748]; ZBTB2 (BioGRID) [PMID 33301849]; ZNF330 (BioGRID) [PMID 34079125].